Organism: Homo sapiens
Source: DisGeNET, all sources
Class: Disease or Syndrome

Score 0.1 to 0.3 (2):
TNF TNFRSF1A

Score below 0.1, mostly text-mined (23):
MEFV, NLRP3, IL1A, IL1B, CD14, ERG, FCGR3A, FCGR3B, FOS, IL2RA, MPP1, MVK, P4HB, PSMD12, FSCN1, PIK3R3, IL18R1, ADIPOQ, EBI3, POLG2, DOCK11, H3P44, DNLZ

Disease: Tumor Necrosis Factor Receptor 1-Associated Periodic Syndrome
UMLS: C3889136
